# glottis cancer

Organism: Homo sapiens
Source: Harmonizome dataset DISEASES Text-mining Gene-Disease Association Evidence Scores
Set type: disease
Association: gene-disease associations from automated text-mining of biomedical literature
Measurement: association by text-mining

Genes (26):
PDPN, OAF, ZNF135, PLEKHG5, FRY, COX5A, SRY, SKP2, MMP12, CD6, MTA1, TXNL4B, KRT16, TIMP4, HPD, RARB, TP53, CD9, ENO1, MIB1, CA9, HMGA2, CD27, KRT19, MMP8,
NOS2
